# ubiquitin-like protein peptidase activity

Organism: Aspergillus nidulans FGSC A4
Source: Gene Ontology annotations
Aspect: molecular function
Evidence codes: IEA electronic annotation

An isopeptidase activity that cleaves ubiquitin or ubiquitin-like proteins (ULP; e.g. ATG8, ISG15, NEDD8, SUMO) from target proteins.

Genes annotated directly (3):
- ANIA_02689 (SUMO protease ULP1): enables, IEA
- ANIA_08192 (SUMO protease ULP2): enables, IEA
- ANIA_11632 (uncharacterized protein): enables, IEA

Further genes annotated to more specific terms (32):
- AN1270
- ANIA_00173 (OTU domain-containing protein)
- ANIA_00927 (putative 26S proteasome-associated ubiquitin C-terminal hydrolase)
- ANIA_02072 (putative ubiquitin C-terminal hydrolase)
- ANIA_02267 (ubiquitin C-terminal hydrolase family protein)
- ANIA_02507 (ubiquitin carboxyl-terminal hydrolase)
- ANIA_03003 (putative endosome-associated ubiquitin isopeptidase (AmsH))
- ANIA_03449 (ubiquitin-specific protease OTU1)
- ANIA_03453 (ubiquitin C-terminal hydrolase 37)
- ANIA_03711 (putative ubiquitin C-terminal hydrolase Ubp8)
- ANIA_04458 (mRNA splicing protein SAD1)
- ANIA_04492 (proteasome regulatory particle lid subunit RPN11)
- ANIA_04784 (OTU family ubiquitin thioesterase)
- ANIA_05186 (mRNA-binding ubiquitin-specific protease UBP3)
- ANIA_05638 (deubiquitinase OTU2)
- ANIA_06164 (putative ubiquitin C-terminal hydrolase)
- ANIA_06354 (putative ubiquitin-specific protease UBP12)
- ANIA_06913 (ubiquitin-specific protease UBP1)
- ANIA_07422 (ubiquitin-specific protease UBP14)
- ANIA_07491 (ubiquitin carboxyl-terminal hydrolase)
- ANIA_07637 (uncharacterized protein)
- ANIA_08067 (uncharacterized protein)
- ANIA_08074 (putative MATH and UCH domain protein)
- ANIA_09200 (uncharacterized protein)
- ANIA_10182 (eukaryotic translation initiation factor 3 subunit F)
- ANIA_10456 (Ulp1 protease family protein)
- ANIA_10722 (ubiquitin-specific protease UBP2)
- ANIA_11102 (ubiquitin-specific protease UBP6)
- ANIA_11218 (uncharacterized protein)
- creB (protein creB)
- csnE (protein csnE)
- ubp16

Identifier: GO:0019783
Synonyms: small conjugating protein-specific isopeptidase activity; small conjugating protein-specific protease activity; ubiquitin-like hydrolase activity; ubiquitin-like protein-specific isopeptidase activity; ubiquitin-like protein-specific protease activity; ubiquitinyl-like hydrolase activity
Parent terms: is a peptidase activity
Child terms with annotated genes: deSUMOylase activity (2); deNEDDylase activity (3); deubiquitinase activity (31)
